# Oxoglutaric aciduria

Organism: Homo sapiens
Source: Orphanet rare diseases and associated genes

A rare, genetic, inborn error of metabolism disorder characterized by neonatal-onset of developmental delay, hypotonia, hepatomegaly, lactic acidemia, increased creatine kinase levels, elevated alpha-ketoglutaric acid in urine, and a decreased plasma beta-hydroxybutyrate-to-acetoacetate ratio. Pyruvate dehydrogenase deficiency can be associated, leading to hypoglycemia and neurologic anomalies, including seizures.

Associated genes (1):
- OGDH (oxoglutarate dehydrogenase): disease-causing germline mutation(s) (loss of function), PMID:36520152

Identifier: ORPHA:31
Parent terms: is a Tricarboxylic acid cycle disorder; is a Neurometabolic disease; is a Mitochondrial disease with peripheral neuropathy; is a Mitochondrial disease with epilepsy
